Organism: Drosophila melanogaster
Source: Alliance of Genome Resources curated wild-type expression

Genes expressed here (1):
- ppk10 (pickpocket 10): (adult stage, in situ reporter) PMID:12571352

Further genes annotated to more specific terms (2):
dsx, L

Structure: adult spiracle
Spiracle of the adult.
Identifier: FBbt:00003120
Parent terms: is a spiracle; part of adult tracheal system
Child terms with annotated genes: adult abdominal spiracle (2); adult thoracic spiracle (1)
